Organism: Pseudomonas aeruginosa PAO1
Source: Gene Ontology annotations
Aspect: biological process
Evidence codes: IDA direct assay; IMP mutant phenotype

Genes annotated directly (4):
- PA1303 (signal peptidase): involved in, IMP PMID:22730125
- mexT (transcriptional regulator MexT): involved in, IMP PMID:21075931
- algQ (anti-RNA polymerase sigma 70 factor): involved in, IMP PMID:12706510
- dksA (suppressor protein DksA): involved in, IDA PMID:11160083

GO term: negative regulation of proteolysis
Any process that stops, prevents, or reduces the frequency, rate or extent of the hydrolysis of a peptide bond or bonds within a protein.
Identifier: GO:0045861
Synonyms: down regulation of proteolysis; down-regulation of proteolysis; downregulation of proteolysis; negative regulation of peptidolysis
Parent terms: is a regulation of proteolysis; is a negative regulation of protein metabolic process
Regulates: negatively regulates proteolysis
